# late

Organism: Homo sapiens
Source: Harmonizome dataset GeneRIF Biological Term Annotations
Set type: biological term
Association: gene-biological term associations from literature-supported statements describing functions of genes
Measurement: association by literature curation

Genes (791):
A2M, ABCA1, ABCB1, ABCC8, ABCC9, ABCE1, ABCG2, ACAN, ACE, ACKR3, ACTA2, ADAM17, ADIPOQ, ADM, ADORA2A, ADRB1, ADRB2, AFF2, AGER, AGT, AHCTF1, AIFM1, AIP, AKT1, ALPL,
AMER1, AMH, ANGPT1, ANGPT2, ANLN, ANXA1, ANXA2, ANXA4, ANXA5, ANXA8, AOC3, AP3M1, APBB2, APC, APCS, APOA1, APOB, APOBEC3G, APOC1, APOE, APP, AQP1, AQP4, AR, ARAP1,
ARF1, ARF6, ARFGEF1, ARFGEF2, ARHGAP35, ARMS2, ARSA, ASCL1, ATF6, ATG14, ATG4A, ATG4B, ATG4D, ATM, ATP13A2, ATP7A, ATP7B, AURKB, AVP, AXIN1, B3GAT1, BACE1, BAX, BCHE, BCL2,
BDNF, BECN1, BGLAP, BIRC5, BLM, BLMH, BMI1, BNIP3, BRCA1, BRD4, BTRC, C1QBP, C2, C3, C4B, C7, C9orf72, CACNA2D4, CAMP, CAPRIN1, CASP1, CASP3, CASP8, CAST, CAT,
CAV1, CAV3, CCDC124, CCK, CCL11, CCL18, CCL2, CCL3, CCL4, CCL5, CCNA2, CCND1, CCNT1, CCR1, CCR4, CCR5, CD14, CD1E, CD34, CD38, CD4, CD40, CD40LG, CD44, CD63,
CD68, CD74, CD82, CD8A, CDC14B, CDC20, CDC25C, CDH1, CDH2, CDH5, CDK1, CDK2, CDK9, CDKL5, CDKN1A, CDKN1B, CDX2, CEBPB, CEBPD, CENPT, CENPW, CES2, CETP, CFH, CFP,
CFTR, CHMP4C, CHODL, CHRM3, CHRNA7, CLCN6, CLDN11, CLN3, CLN5, CLN6, CLSTN2, CLU, CLVS1, CLVS2, CNDP1, COCH, COL10A1, COL15A1, COL18A1, COL1A1, COL4A3, COL4A4, COMT, CORIN, CP,
CR1, CRABP2, CRB1, CRH, CRP, CSE1L, CSF3R, CSNK1D, CSNK1E, CST3, CSTA, CTLA4, CTNNB1, CTTN, CUL3, CX3CR1, CXCL10, CXCL12, CXCL5, CXCL8, CXCR4, CYP17A1, CYP19A1, CYP21A2, CYP2R1,
DCDC2, DCTN1, DEL22Q11.2, DIO3, DKK1, DLG4, DLL1, DLL4, DNAH12, DNAJC13, DNAJC5, DNM1L, DNM2, DNMT1, DPYSL3, DRD2, DUOX2, DVL1, DYNC1LI1, DYNC1LI2, DYNLT1, E2F1, E2F3, E2F5, ECT2,
EDEM1, EDN1, EDNRA, EDNRB, EEA1, EED, EEF1A1, EGF, EGFR, EHD4, EIF2A, EIF2AK2, EIF2AK3, EIF2S1, EIF4E, ELOVL5, ENG, EP300, EPAS1, EPB41, EPS15, ERBB2, ERLEC1, ERN1, ESR1,
ESR2, ESRRA, EZR, F2, F2R, F2RL1, F3, F5, FA2H, FADD, FAS, FASLG, FASN, FCN3, FGF1, FGF2, FGF23, FGFBP2, FGG, FKBP8, FLOT2, FLT1, FLT3, FMR1, FN1,
FNBP1, FOXM1, FOXO3, FOXO4, FOXP3, FSHB, FXR1, FYN, G3BP1, GAA, GAB2, GAB3, GAD2, GALC, GALNT17, GATA1, GBA1, GBF1, GC, GCC2, GCG, GCK, GFAP, GFI1B, GH1,
GHR, GHRL, GJB1, GJB2, GLB1, GOLGA4, GOSR2, GPC3, GRK2, GRN, GSK3B, GSN, GSTM1, GSTT1, GTF2F1, GZMB, HARS1, HDAC3, HDAC6, HECA, HECTD2, HES1, HES5, HEXA, HFE,
HGS, HIF1A, HLA-C, HLA-G, HMGB1, HMGCL, HMOX1, HNRNPA2B1, HNRNPH1, HNRNPK, HOPX, HOXB13, HOXC9, HPX, HSD11B1, HSD11B2, HSD17B2, HSD3B1, HSPA9, HTRA1, ICAM1, IDO1, IFITM3, IFNB1, IFNG,
IGF1, IGF2, IKBKG, IL10, IL13, IL15, IL17A, IL18, IL1A, IL1B, IL2RB, IL3, IL33, IL5, IL6, IL6R, IL6ST, IL7, IL9, INHA, INPP5D, INS, INSM1, IQGAP1, IRF4,
ITGA4, ITGA5, ITGAL, ITGAM, ITGB1, ITGB2, ITPR1, JCAD, JUNB, KAT5, KCNJ11, KCNJ2, KCNJ8, KCNQ3, KDR, KIAA0319, KIF3A, KIFAP3, KISS1, KISS1R, KIT, KITLG, KL, KLF13, KLHL41,
KLK10, KLK6, KLRK1, KMO, KRT19, LAMTOR1, LAPTM4A, LCN2, LDLR, LEP, LGR4, LGR5, LHB, LILRB1, LMNA, LMO4, LRP5, LRRK2, M6PR, MAK, MAP2K1, MAPK1, MAPK3, MAPK8, MAPT,
MARCHF8, MASP2, MATK, MATR3, MBL2, MC2R, MCL1, MCMBP, MCOLN1, MDM2, MECP2, MFN2, MGMT, MICA, MICALL1, MIF, MIR1-1, MIR145, MIR15A, MIR16-1, MIR181B1, MIR21, MIR30A, MIR34A, MIR483,
MIRLET7A1, MKI67, MLH1, MMACHC, MME, MMP1, MMP2, MMP9, MOG, MORN2, MPO, MPZ, MRAP, MRTFA, MSH2, MTHFR, MTM1, MTMR4, MTNR1A, MTNR1B, MTOR, MUC16, MUC2, MX1, MYB,
MYBPC3, MYC, MYCN, MYO5B, MYOT, NAT1, NAT10, NAT2, NDEL1, NDRG2, NEDD4, NEUROD1, NF1, NFATC3, NFE2, NFIX, NFKB1, NGF, NKX3-1, NOS1, NOS2, NOS3, NOTCH1, NOTCH2, NOTCH3,
NOTCH4, NPC1, NPC2, NPHS2, NPM1, NPPA, NPPB, NQO1, NR0B1, NRG1, NSF, NUP153, NUP214, OCLN, OIP5, OSBPL1A, OTOF, OXT, OXTR, PABPN1, PAEP, PAK2, PAPPA, PARVA, PARVB,
PARVG, PAX5, PCMT1, PCNA, PCSK9, PDCD6, PDCD6IP, PDGFA, PENK, PGF, PIBF1, PICALM, PIK3C3, PIK3CA, PIK3R1, PIKFYVE, PINK1, PLAT, PLAU, PLIN3, PLK1, PMEPA1, PNP, POLA1, POLD1,
POLE, POLL, POLR2G, POMC, PON1, PON3, POSTN, POT1, PPARA, PPARG, PPIA, PPM1D, PPP1R8, PPP4C, PPT1, PRDX1, PRDX2, PRF1, PRG2, PRKCD, PRKCE, PRKDC, PRKN, PRNP, PROKR2,
PROP1, PSEN1, PSEN2, PSENEN, PTBP1, PTEN, PTGS2, PTHLH, PTK2, PTK2B, PTPN2, PTPN22, PTPN6, PTPRO, PTX3, RAB11A, RAB11FIP2, RAB11FIP3, RAB31, RAB33B, RAB34, RAB36, RAB5A, RAB5B, RAB6A,
RAB7A, RAB7B, RAB9A, RABEPK, RAC1, RACGAP1, RAD17, RAD51D, RANBP2, RANBP3, RAPGEF2, RASSF1, RASSF2, RB1, RBP4, REXO6P, RGP1, RHEB, RICTOR, RILP, RIOK2, RNASE3, RNF168, RNF8, ROBO3,
ROCK1, ROR2, RPA2, RPS27, RUNX1, RUNX1T1, S100A10, S100A2, S100B, SACS, SCARB2, SCGB1D2, SCN4A, SCN5A, SELE, SELENBP1, SELP, SERPINA1, SERPINA3, SERPINE1, SERPINF1, SFRP4, SFTPA1, SFTPD, SH2D1A,
SHH, SHOC2, SIRT1, SIRT2, SIRT6, SKP1, SKP2, SLC22A2, SLC25A13, SLC2A14, SLC31A1, SLC6A4, SMAD2, SMAD4, SMARCB1, SMN1, SMPD1, SNAI1, SNAPIN, SNCG, SNRNP200, SNTA1, SNX16, SNX3, SOD1,
SOD2, SORCS1, SORL1, SOX5, SP1, SP100, SP110, SPAST, SPDYA, SPDYC, SPHK1, SPI1, SPINK1, SPP1, SPRY2, SREBF1, SREBF2, SRSF1, SRSF2, SRSF7, SRSF9, STAR, STARD3, STARD3NL, STAT1,
STAT3, STAU1, STH, STOM, STOML1, STX1A, STX3, STX8, STXBP1, STXBP2, SUMO1, SUV39H1, SUV39H2, SYP, TARDBP, TBCE, TBP, TBX21, TERT, TFEB, TFF1, TGFB1, TGFB3, TGFBR2, THAP1,
THBD, THBS1, TIMP1, TJP1, TLR1, TLR2, TLR4, TMEM106B, TMEM9, TNC, TNF, TNFRSF11B, TNFRSF1A, TNFRSF1B, TNFRSF8, TNFSF10, TNFSF11, TNNI3, TOLLIP, TOMM40, TOP2A, TOPBP1, TP53, TP53BP1, TP63,
TPP1, TPT1, TRAPPC2, TRIM21, TRIM5, TRPC6, TSC2, TSG101, TTR, TWIST1, TWNK, TXN, UBE3A, UBXN1, UHRF1, ULBP2, UMOD, USH1C, USP37, VAMP7, VAPA, VAV1, VCAM1, VDR, VEGFA,
VEGFC, VHL, VNN2, VPS39, VPS41, VRK1, VTCN1, VWF, WASHC1, WWC1, XBP1, XRCC1, XRCC3, YBX3, ZC3HC1, ZNF536
